# Increased Circulating Potassium Level MP:0005627

Organism: Mus musculus
Source: Enrichr library MGI Mammalian Phenotype Level 4 2024
Set type: genes associated with a phenotype
Resource: http://www.informatics.jax.org/

Genes (100):
Abcb11, Abcb4, Abcg2, Abcg8, Abhd8, Adam33, Adck2, Agap1, Agpat1, Ajap1, Ampd2, Ar, Arhgef10, Arhgef6, Atp6v0a1, Atp8b1, Bcl2l11, Chchd10, Cldn4, Cln3, Cnbp, Coasy, Csnk1g2, Ctsa, Cul4a,
Cul9, Cyp11b1, Dcaf8, Dele1, Ehhadh, Ercc3, Gatm, Gpd1, Gpr22, Grin3b, Hgsnat, Hsd17b1, Hycc1, Irx1, Jam2, Kctd1, Klhl3, Lefty1, Lepr, Macir, Mc2r, Mpdz, Mtf1, Mtmr3, Nedd1,
Nedd4l, Nkx2-6, Npc2, Nr3c2, Nub1, P3h2, Pik3c2a, Pkd2l2, Pou3f3, Pou3f4, Prep, Prg4, Prom2, Rab5a, Rdh16, REN, Rnf43, Rrad, Rsad2, Ryr1, Sack1h, Sbsn, Scnn1b, Scnn1g, Scube3,
Setd6, Slc38a10, Slc46a1, Slc7a5, Snapc1, Snapin, Spred1, Stx16, Susd6, Tent5a, Tnip1, Tsc22d3, Ttll6, Txlna, Txnip, Umod, Usp1, Vsig4, Vsig8, Vwa8, Wnk4, Wwox, Zbtb20, ZNF644, Zzef1
